Organism: Homo sapiens
Source: KEA3, Cheng.PPI library
Content: binding partners compiled by Cheng and colleagues

Interacting proteins (12):
- ATF7IP (activating transcription factor 7 interacting protein)
- GRB2 (growth factor receptor bound protein 2)
- IKBKG (inhibitor of nuclear factor kappa B kinase regulatory subunit gamma)
- ITGA5 (integrin subunit alpha 5)
- ITGB1 (integrin subunit beta 1)
- KDR (kinase insert domain receptor)
- PTK2 (protein tyrosine kinase 2)
- PTPN11 (protein tyrosine phosphatase non-receptor type 11)
- SHC1 (SHC adaptor protein 1)
- SHC3 (SHC adaptor protein 3)
- VEGFC (vascular endothelial growth factor C)
- VEGFD (vascular endothelial growth factor D)

Kinase: FLT4 (fms related receptor tyrosine kinase 4)
